Set: Facioscapulohumeral dystrophy ORPHA:269
Species: Homo sapiens
Database: Enrichr library Orphanet Augmented 2021
Set type: genes associated with a disease
Resource: http://www.orphadata.org/

Genes (105):
- ANAPC1 (anaphase promoting complex subunit 1)
- AQR (aquarius intron-binding spliceosomal factor)
- ARHGAP19 (Rho GTPase activating protein 19)
- ATAD5 (ATPase family AAA domain containing 5)
- BAZ1A (bromodomain adjacent to zinc finger domain 1A)
- BLM (BLM RecQ like helicase)
- BORA (BORA aurora kinase A activator)
- BRCA2 (BRCA2 DNA repair associated)
- CCDC18 (coiled-coil domain containing 18)
- CCDC59 (coiled-coil domain containing 59)
- CCDC77 (coiled-coil domain containing 77)
- CENPK (centromere protein K)
- CEP135 (centrosomal protein 135)
- CEP152 (centrosomal protein 152)
- CEP57 (centrosomal protein 57)
- CHD1 (chromodomain helicase DNA binding protein 1)
- CNOT10 (CCR4-NOT transcription complex subunit 10)
- CTDSPL2 (CTD small phosphatase like 2)
- CWC22 (CWC22 spliceosome associated protein)
- DBF4 (DBF4-CDC7 kinase regulatory subunit)
- DCP2 (decapping mRNA 2)
- DDX20 (DEAD-box helicase 20)
- DDX21 (DExD-box helicase 21)
- DDX46 (DEAD-box helicase 46)
- DNA2 (DNA replication helicase/nuclease 2)
- DNMT3B (DNA methyltransferase 3 beta)
- DUX4 (double homeobox 4)
- DUX4L1 (double homeobox 4 like 1 (pseudogene))
- EDRF1 (erythroid differentiation regulatory factor 1)
- EXOSC9 (exosome component 9)
- EZH2 (enhancer of zeste 2 polycomb repressive complex 2 subunit)
- FAM76B (family with sequence similarity 76 member B)
- FANCD2 (FA complementation group D2)
- FANCI (FA complementation group I)
- FANCM (FA complementation group M)
- FBXO5 (F-box protein 5)
- FIP1L1 (factor interacting with PAPOLA and CPSF1)
- FIRRM (FIGNL1 interacting regulator of recombination and mitosis)
- FRG1 (FSHD region gene 1)
- G2E3 (G2/M-phase specific E3 ubiquitin protein ligase)
- GLMN (glomulin)
- HAUS6 (HAUS augmin like complex subunit 6)
- INTS8 (integrator complex subunit 8)
- KIF18A (kinesin family member 18A)
- KIF20B (kinesin family member 20B)
- KNL1 (kinetochore scaffold 1)
- KNTC1 (kinetochore associated 1)
- LBR (lamin B receptor)
- LIN54 (lin-54 DREAM MuvB core complex component)
- LMNB1 (lamin B1)
- MASTL (microtubule associated serine/threonine kinase like)
- MCM8 (minichromosome maintenance 8 homologous recombination repair factor)
- MIS18BP1 (MIS18 binding protein 1)
- MPHOSPH9 (M-phase phosphoprotein 9)
- MRE11 (MRE11 double strand break repair nuclease)
- MTBP (MDM2 binding protein)
- MTF2 (metal response element binding transcription factor 2)
- NDC80 (NDC80 kinetochore complex component)
- NUP107 (nucleoporin 107)
- NUP153 (nucleoporin 153)
- NUP50 (nucleoporin 50)
- NUP54 (nucleoporin 54)
- PARPBP (PARP1 binding protein)
- POC5 (POC5 centriolar protein)
- POLG2 (DNA polymerase gamma 2, accessory subunit)
- PRIM1 (DNA primase subunit 1)
- PRP4K (pre-mRNA processing factor kinase PRP4K)
- PRPF40A (pre-mRNA processing factor 40A)
- RBL1 (RB transcriptional corepressor like 1)
- RNF138 (ring finger protein 138)
- RNGTT (RNA guanylyltransferase and 5'-phosphatase)
- RPAP3 (RNA polymerase II associated protein 3)
- SASS6 (SAS-6 centriolar assembly protein)
- SENP1 (SUMO specific peptidase 1)
- SMC4 (structural maintenance of chromosomes 4)
- SMCHD1 (structural maintenance of chromosomes flexible hinge domain containing 1)
- SRBD1 (S1 RNA binding domain 1)
- SUZ12 (SUZ12 polycomb repressive complex 2 subunit)
- TAF2 (TATA-box binding protein associated factor 2)
- TAF5 (TATA-box binding protein associated factor 5)
- TBC1D31 (TBC1 domain family member 31)
- TDP1 (tyrosyl-DNA phosphodiesterase 1)
- TFAM (transcription factor A, mitochondrial)
- TGS1 (trimethylguanosine synthase 1)
- THOC1 (THO complex subunit 1)
- TMPO (thymopoietin)
- TOPBP1 (DNA topoisomerase II binding protein 1)
- TOPORS (TOP1 binding arginine/serine rich protein, E3 ubiquitin ligase)
- TPP2 (tripeptidyl peptidase 2)
- TPR (translocated promoter region, nuclear basket protein)
- TRA2B (transformer 2 beta homolog)
- U2SURP (U2 snRNP associated SURP domain containing)
- USP1 (ubiquitin specific peptidase 1)
- UTP6 (UTP6 small subunit processome component)
- VRK1 (VRK serine/threonine kinase 1)
- WAPL (WAPL cohesin release factor)
- WDHD1 (WD repeat and HMG-box DNA binding protein 1)
- WDR76 (WD repeat domain 76)
- WRN (WRN RecQ like helicase)
- XRN2 (5'-3' exoribonuclease 2)
- ZBTB24 (zinc finger and BTB domain containing 24)
- ZGRF1 (zinc finger GRF-type containing 1)
- ZNF107 (zinc finger protein 107)
- ZNF280C (zinc finger protein 280C)
- ZNF92 (zinc finger protein 92)
